Organism: Homo sapiens
Source: Gene Ontology annotations
Aspect: molecular function
Evidence codes: IBA biological aspect of ancestor; IDA direct assay; IEA electronic annotation; ISS sequence or structural similarity

Genes annotated directly (3):
- SLC2A13 (solute carrier family 2 member 13): enables, ISS (occurs in hippocampal neuron; occurs in brain); IEA
- SLC5A11 (solute carrier family 5 member 11): enables, IDA PMID:19032932; IBA
- SLC5A3 (solute carrier family 5 member 3): enables, ISS (occurs in cardiac muscle cell; has target start location external side of plasma membrane; has target end location cytoplasmic side of plasma membrane)

Further genes annotated to more specific terms (1):
- SLC5A1 (solute carrier family 5 member 1)

GO term: myo-inositol transmembrane transporter activity
Enables the transfer of myo-inositol from one side of a membrane to the other. Myo-inositol is 1,2,3,4,5/4,6-cyclohexanehexol, a growth factor for animals and microorganisms.
Identifier: GO:0005365
Synonyms: vitamin Bh transporter activity
Parent terms: is a polyol transmembrane transporter activity
Child terms with annotated genes: myo-inositol:proton symporter activity (1); myo-inositol:sodium symporter activity (2)
